Disease: neuronal ceroid lipofuscinosis 5
Species: Rattus norvegicus
Database: Rat Genome Database disease ontology annotations
Description: A neuronal ceroid lipofuscinosis that is characterized by lipopigment patterns with mixed combinations of 'granular,' 'curvilinear,' and 'fingerprint' profiles, progressive dementia, seizures, and progressive visual failure and has material basis in homozygous or compound heterozygous mutation in the CLN5 gene on chromosome 13q22.
Identifier: DOID:0110728
Synonyms: CLN5; CLN5-RELATED DISORDER; neuronal ceroid lipofuscinosis 5, variable age at onset; neuronal ceroid lipofuscinosis 5 variable age of onset
Parent terms: is a autosomal recessive disease; is a neuronal ceroid lipofuscinosis
Evidence codes: ISO sequence orthology; ISS sequence or structural similarity

Genes annotated directly (1):
- Cln5 (CLN5 lysosomal BMP synthase): ISO from CTD; ISO from OMIM; ISO from ClinVar PMID:11971870; 1 more
